Organism: Homo sapiens
Source: Enrichr library DisGeNET
Set type: genes associated with a disease
Resource: https://www.disgenet.org

Genes (9):
ELOVL4, FAM111B, GJA1, GJB3, GJB4, HSPA4, KDSR, KRT83, LORICRIN

Set: Erythrokeratodermia variabilis
